Meningitis
Homo sapiens, Harmonizome dataset DISEASES Text-mining Gene-Disease Association Evidence Scores 2025

Meningitis is a nervous system infectious disease characterized as an inflammation of the pia-arachnoid meninges. It can be caused by growth of bacteria, fungi, or parasites within the subarachnoid space or by the growth of bacteria or viruses within the meningeal or ependymal cells. Meningitis is a diffuse infection caused by a variety of different agents. (Human Disease Ontology, DOID_9471)

Set type: disease
Association: gene-disease associations from automated text-mining of biomedical literature
Measurement: association by text-mining

Genes (1412):
CRP, CD4, IFNG, IL6, TNF, IL1B, ALB, CD8A, IL10, TLR2, ERVW-1, ERV3-1, ERVFRD-1, CXCL8, TLR4, CCL2, IL17A, IL1A, CXCL10, IL2, IL4, MOG, GPT, C3, IFNB1,
CSF2, CCL3, IFNA1, ACE2, MYD88, IL18, CDK2AP1, TLR3, LTF, AVP, CCL5, NLRP3, TLR9, CAMP, CASP1, CSF3, UBAC1, ADA, MMP9, DENND2B, BAMBI, ICAM1, F2, CXCL1, HSPD1,
CCL4, GFAP, IL13, C4A, CFP, ITGAM, BTNL2, PLB1, CD248, F3, PXDNL, ACE, PXDN, POMC, IL5, NOD2, FN1, CD19, AIF1, STX2, TGFB1, MPO, OCLN, FCGR3B, TLR7,
TLR1, PTPRC, IFNAR1, FCGR3A, LIPI, LTA4H, CXCL13, STAT1, CCR5, PLG, GAPDH, CLDN5, MBL2, MBP, IRF3, ST8SIA2, CKB, LGI1, CKMT1B, CKM, TJP1, CKMT2, PIGR, CLEC7A, NEFL,
S100B, HSPE1, GJB2, ITGAX, PTAFR, VIM, IRAK4, CARD9, NFKB1, CD55, GALE, ACTB, INS, IFIH1, CD46, AZU1, PRF1, CXCL9, CTLA4, SFTPA1, RAD51, IL7, MYOM2, APP, VCAM1,
C4B, MEFV, HP, ENO2, CCL20, CD68, CD86, PRTN3, DHRS2, SFTPA2, CD209, CASP3, MDH2, STX1A, BDNF, TLR5, IL1R1, CD80, CD40, IL22, ITIH4, CNTNAP2, GPT2, CD40LG, ITGB2,
IFNA2, IL15, CD274, TBL1X, CFH, NLRC4, CXCL2, IRF7, MAVS, CYP51A1, PLAT, AKT1, IL1RN, CCR2, FOXP3, CCL11, PNMA2, GUCY2D, CBS, JUN, NOD1, PDE6B, MMP8, DPYSL5, SELL,
NCAM1, SELPLG, TLR6, ESX1, AIM2, CXCR3, CD27, CA10, AMPH, LY96, CLEC6A, LCN2, IREB2, STAT3, TMPRSS2, SCGB1A1, FCGR1A, TLR8, PTGDS, TIRAP, ATP2B3, FCGRT, HMGB1, FCGR2A, ELANE,
FURIN, SLC11A1, C5AR1, PIK3C2A, SELE, NDUFA9, ATP12A, SCARB2, ATP4A, C5, TNFRSF1A, APOE, PDCD1, PIK3CD, PIK3CG, RPSA, VTN, PIK3CB, IFNA4, NLRP1, CD59, CD28, SELP, CX3CR1, CSF1,
IFNA17, PIK3CA, CD44, RAG1, CTSB, SDCBP, BTK, TIMP1, GAD2, DOCK8, EGFR, CCR7, TJAP1, TREM1, NR3C2, B2M, C1R, IRAK1, VWF, STAT2, SRC, CD163, ACTA1, NFKBIA, TBK1,
CD276, CDH5, IL12RB1, NGF, ISG15, TMEM131, MTOR, IL17F, PIGW, IFNA8, CXCL11, MX1, IFNA21, IFNA7, IFNA5, IFNA14, IFNA13, IFNA16, IFNA6, BLNK, PECAM1, PRL, GZMB, IFNA10, PTGS2,
CXADR, INHA, ITGAL, HTRA1, LAMP1, TNFSF13B, C1S, DHX58, BIN1, NECTIN1, RBFOX3, IL9, CXCR4, CD69, MDFIC, BSG, CYP3A4, CD38, SERPINC1, PVR, MMP3, CXCL12, CHIT1, BPI, IGF1,
AFP, IFIT1, IDO1, ADCY10, IL33, BCL2, LTA, CFB, CXCR2, DPP10, TFRC, PYDC1, HLA-DRB1, CX3CL1, FCGR2B, IFNGR1, CLPP, TTR, TP53, DNAH8, TRAF6, CASP8, SNCA, TAC1, SAA1,
CDH1, HSP90B1, F11R, MMP2, CYBB, IKBKG, SERPING1, CGAS, CCL7, TYK2, FASLG, HLA-B, EIF2AK2, NOS2, SAA2, CD34, SFTPC, GNLY, C3AR1, SRR, CLEC4E, MRC1, MB, ZNF2, RHOA,
DEFB4A, IL7R, CHI3L1, DEFB103A, EGF, OAS1, MAPK3, CYCS, KNG1, IL3, DPP6, CALM3, PPIG, FPR2, ERBB2, SDC1, CA6, GYPC, SYK, HSP90AB1, CTSG, PIK3C3, CALML3, HSP90AA1, MAPT,
JAK1, PI4KB, CALML5, MVK, CALML6, CALML4, CD1D, ZNF740, EPO, HSPA4, THBD, FGF2, IFNL1, FOS, OXA1L, CLPX, PCDH8, VDAC1, ICAM3, RAB5A, PRSS57, CTSL, CD52, FCN2, CXCL5,
CR2, IRF9, TRIM21, ACKR1, LGALS3, CUBN, CDC42, NPPB, C7, UNC93B1, MSRB2, PPP3CA, ARRB2, CTRB1, FCN1, SERPINE1, CFHR3, HLA-A, IRF1, MAG, SPI1, RAG2, GOLPH3, GPD1, SLC1A2,
CCL19, IFNAR2, TUBGCP2, GP2, WAS, A2M, CTSS, CHIA, MAPK1IP1L, REN, GDNF, IL2RA, GSDMD, ADAM17, CFHR1, IDO2, BCL10, GTPBP1, SOD1, RSAD2, NLRP12, SH2D3A, SOCS1, ADK, CTRB2,
ARRB1, ADAMTS13, ALK, IL17RA, SIGLEC1, DYNLT1, CD5, FAS, NELFCD, SYNRG, OAS2, IFIT2, AGT, ORM2, RNASEL, CTSD, TLR10, ARG1, MIF, HPD, NCF1, GPR135, MASP2, CEACAM5, PTX3,
ITGAE, CLDN7, JAK2, ANXA5, AGER, HTATIP2, CNTNAP1, SENP8, NRL, FCN3, CR1, RNF213, TBX21, ZIC4, BRAF, CCRL2, EDNRB, GJB6, HMOX1, ANXA2, CTSH, CLDN1, EDN1, GRPEL1, SERPINA1,
PYCARD, OXT, CCR6, SAMM50, PDCD1LG2, CFI, CAV1, TNFRSF14, SCARB1, TREM2, DHFR, SOX1, CCL8, CEACAM1, HPX, MUSK, ADRB2, PF4, ENO1, CD36, ACR, CDH17, TRAF3, CP, ORM1,
LBP, IL24, BCHE, PLAU, EPYC, PRNP, NRP1, EIF4G1, GALK1, RELA, WDR7, NF2, CCL1, CEACAM3, SH2D3C, SCN1A, MMP1, ACHE, TJP2, PSMB8, HIF1A, EZR, CTNNB1, CSF1R, PCSK6,
REL, PRKCA, FGF7, DHFR2, C6, CD83, CGA, PGLYRP1, CHD7, IFNL2, ITGA4, MASP1, SIGLEC5, SLC26A4, IFNGR2, P3H3, CCL21, CA4, DES, NTSR1, CTRL, NEFH, TSPO, CXCR5, TBP,
RASD2, BCR, MUC1, IFITM3, SYP, ACBD3, RNASE3, CREM, CD1C, FUT2, ATM, CLPB, TNFRSF13B, FPR1, IKBKE, CHUK, TPO, MARCO, MSN, ICOS, MYH14, C1QBP, CLEC4M, STAT5B, MPLKIP,
PSTPIP1, BAX, UGDH, ANPEP, CYP2C19, CASP9, SAMHD1, UXS1, CLEC4D, CXCR1, CCL22, DMBT1, R3HCC1L, LGALS1, S100A8, TNFRSF10A, TYRP1, SAA4, NCR1, MAP2, SERPINF2, IL6R, RIPK1, FGF3, DPP4,
RCVRN, TIMP2, ASPG, CCR1, PPIA, NTF3, CRH, GPX2, OTOF, FGF4, AP2M1, CXCL6, RIPK2, ANXA1, G6PD, FGF8, NCF4, MYC, FGF17, TNFAIP3, IL16, NOTCH1, MAPK1, FGF9, NES,
NR3C1, FGF10, ANGPT2, MMP10, GUSB, FGF20, DNTT, FGF16, IL1R2, MAPK8, GALM, CD2, KRT4, FGF6, SPN, IL2RG, STAT5A, FGF22, IRF8, OLIG2, FGF18, GPX5, GPX7, GALP, GPX8,
FGF5, GPX3, GPX6, HAVCR2, TPI1, TG, IKBKB, CYP2C9, MAOB, BECN1, IRAK3, ACO1, LOC102723407, MMP7, DEFB1, OAS3, SPP1, ICAM2, CEACAM6, SLC2A1, MAOA, CD81, NCF2, ADM, FAM3B,
H6PD, PURA, AIRE, ELN, OASL, CST3, GBP1, HAMP, NOS3, IGLON5, DPEP1, THBS1, CD22, OCA2, MCEE, TM2D2, ENG, CD47, DAG1, SST, CCL17, AQP1, ADSS2, H2BC21, C1QA,
KLRK1, IRF5, SOCS3, DYNLRB1, S100A12, AGFG1, CCR3, PIGA, IL36RN, HTN3, TNFRSF13C, VWA1, ERVMER34-1, PANX1, H3-3B, NAT2, SRA1, CDR2, TFPI, PROCR, DHODH, UNC13D, DNER, MALT1, FTSJ3,
CEACAM21, IL10RA, PPARG, BCL2L1, MRS2, OSBP, CD1B, CISH, CANX, NANS, CARD8, LAG3, CALR, ARG2, SLC12A2, CYBA, CHGA, CLU, CD79A, MMP12, IFNL3, STING1, TXNDC9, CD200, GAD1,
TJP3, BST2, H3C12, TNFSF10, HGF, PLCG2, MME, PPBP, TMEM119, RNF112, AOC3, HBEGF, BACE1, ENPEP, TXN, S100A9, ITGA2B, AICDA, GBP5, TRPT1, TNFRSF9, LRP1, AXL, GNPTAB, CCDC33,
TRPV1, NLRP6, GATA2, MTHFR, TNNI3, NR4A1, TMSB10, CFTR, ATG5, FTSJ1, GIMAP5, C5orf46, ITK, KIT, MRPS7, B3GAT1, CD33, VCAN, TNFRSF8, NAIP, PPT1, CXCL3, IFI16, EEA1, IDH1,
CCL24, KITLG, FADD, MLKL, H3-5, TOLLIP, H3-4, TNFRSF1B, EXOC3, GJA1, CWC15, H3C13, ABCG2, KCNJ10, LDHC, HSPA5, ARR3, SLAMF1, LGI2, OPRD1, NUCB1, HLA-DQB1, TNFRSF4, ADA2, P2RY12,
NPPA, CXCL16, SFTPD, IL17RC, SMPD1, VOPP1, SHH, CD101, C9, UCHL1, MPL, ANGPT1, COCH, FCAR, IFNE, GRIN2B, SLC15A2, IL23A, ALPI, CREB1, CCL13, CPB2, NUCLEOLIN, LRBA, THPO,
MAF, APOH, ANKRD54, UPRT, C8B, C1QB, GBP2, P2RX7, ASZ1, RAC2, ABCB1, CNTF, MGMT, PIGT, NASP, PRKACG, IL10RB, IGBP1, IRGM, PIM2, CA5A, HDAC9, APOA1, IL23R, MET,
CD1A, CD63, ADAM10, NTRK2, PAPOLG, NPHS1, PRKACA, CD1E, IL11, PSMB9, GPI, OR3A3, IL1RAP, PPP3R1, GUK1, STXBP2, RANBP2, PRKACB, SAA2-SAA4, SIGLEC14, DEFB4B, NLRP2, ADAR, PARP1, PADI4,
HPRT1, TARDBP, MX2, RNASEH2C, TH, CIRSR, CLDN3, TGFA, EFNB2, UBE2U, CASP5, ATG16L1, SYNJ2BP, IL12RB2, PSEN1, DGKE, SH2D1A, ITGB1, NRGN, IFIT3, ATP7A, JAK3, LAP3, RIPK3, SIGLEC11,
RDX, SLC25A6, EPHA3, VCL, PTEN, GATA3, MAP2K1, HMGCR, CD93, TACR1, SSB, GRM5, CD48, SDHA, NT5E, FUT4, ZAP70, STX11, IL18BP, ALPP, C5AR2, MATK, SOX3, CD82, SIGLEC9,
GLB1, NTRK1, EEF1A2, RELB, HBB, WASL, NECTIN2, PILRA, DYNC1I2, KDR, MTR, USP18, JAM3, AGRN, STAT4, SIRPA, NCR2, ATG4A, TYROBP, YWHAG, TYRO3, THRA, PLA2G4A, LDHAL6B, ENTPD1,
MYO15A, XDH, AKAP13, RNASEH2A, KLF6, TTN, ABL1, HAVCR1, TFCP2, NF1, SERPINH1, DUSP5, POU3F4, LCK, ARF1, TAB2, OPRM1, PRPH2, GRIN2A, DNASE1L2, LYZ, VAPA, AFDN, DEFA1B, PDGFRB,
ZHX2, DLAT, TGFB2, SIRT1, SPEG, NFKBIZ, CLEC5A, PLEK, SRPX2, S100A7, IMPDH2, CNP, HSPA1B, AHR, PLK4, KCP, IFI44L, ALPL, TNFSF12, COPB1, CCK, CD177, SCAI, LYVE1, CYP2D6,
KCNA3, NKRF, PTH, PLEK2, CFD, BPIFB3, IL18R1, RNASEH2B, SEC11C, TK2, IFNK, CD74, ESR1, GRM1, TEK, GZMA, PF4V1, CFL1, CD24, ICAM5, LRG1, LPIN2, SLC25A18, CXCR6, CHD1L,
IGLL1, KLRG1, KRT10, CD200R1, TYMS, IL3RA, GSK3B, SNRNP70, SP3, TRAT1, GSN, CYP2B6, COMP, SIGIRR, GRIN1, FGF13, SERPINA3, CD9, NFKB2, PRSS2, TCF3, EPRS1, ATXN7, GC, HLA-C,
SLCO6A1, PCSK7, STAT6, CD207, EDNRA, KLHL25, LEP, SUCLG2, TSLP, GCG, TRADD, NLRC5, CFHR5, PLP1, OR6Q1, CD70, SHMT2, NCR3, CD3E, SNAI1, DCX, LYN, KMO, ALPG, MC3R,
THY1, CTTNBP2, ALOX5, F7, CIITA, ACOD1, KLRB1, CALCA, GABBR1, PPP6R3, IRF4, CACNA1A, MYO7A, ITPKC, KLRD1, PI3, ANXA8, LGALS8, FCER1G, C8A, CFL2, XIAP, PSEN2, AADAT, RAB11A,
PTPN11, HCRT, DICER1, IL26, MSRA, PTPN13, TNFSF11, IFNLR1, FOSB, NFE2L2, REG3G, STXBP1, CYP1A2, DIABLO, HSPB3, APCS, PLVAP, PGLYRP2, TNFRSF25, IL4R, JCHAIN, PTGS1, EMD, SUCO, CASP4,
VAV1, HLA-DQA1, PCBP2, CD79B, MPEG1, TRIM25, CD2BP2, DRD2, LAMP2, FOXG1, MFSD6, MAP1LC3B, ARF6, PRH2, MNX1, TMC6, PKN2, CEACAM8, SECISBP2, LARS1, PHGDH, RNGTT, TANK, SCIN, MERTK,
SLC6A3, HSPA8, POTEF, MUC5B, LY75-CD302, TSG101, AGTR1, OR5M8, MADCAM1, CORO1A, LOX, BCKDHA, MAN2C1, CEL, PXN, EPHB2, TMC1, CFHR2, GPR4, VIP, F5, EFNB3, CCL23, PGK1, SQSTM1,
CYP27A1, FLT1, NPY, PTK2B, STRADB, KLRC1, TAB1, CAV2, LY75, SP100, MAS1, CCL25, CGN, CD7, LDHAL6A, HEBP2, BCL2L11, EPHA2, RABIF, JAM2, EMB, FSTL1, SLC22A8, ST7, IL36R,
LTB4R, ELF3, FGA, EFS, SLPI, GFM1, SEC11A, DUSP1, FGD1, ACKR2, TMPRSS4, PDZK1IP1, LTB, DNAJC28, PGM3, XCL1, KLK3, PTK2, PRKCD, TDO2, FKBP1A, DBR1, SLC9C1, PRG4, IPO5,
TICAM1, GSR, RAB27A, DCN, H2AC20, CARD11, PRH1, SV2A, OR56A4, GP1BA, TIGIT, DROSHA, ESCO1, CCL18, NFKBIE, NTF4, CSTF2, CADM1, IFITM1, STIM1, MICB, OGA, NPC1, LYST, SCN2A,
S1PR1, MRPL36, CDKL5, RPL4, MUC5AC, COLEC11, SARM1, HBD, PPP1CA, NEU1, NTPCR, PLAUR, S1PR2, C2, SOCS2, PPA2, DEFA1, PPIP5K1, FLNA, NLRP7, MSR1, FAM120C, MRPL58, ITGB3, RNASE7,
FBXO3, MAPK14, SETBP1, CDH23, DHX9, ZNF410, LGALS9, PDYN, FUS, TIMP4, LPP, PSMB4, OPTN, DUOX1, IL34, H2AC18, LDLR, BCL6, IK, IPPK, SERPINF1, STRC, ARSD, LIF, CKAP2,
ULK1, ALDH7A1, IFIT1B, DCLRE1C, IKZF1, ESPL1, GLUL, FEN1, TKT, P4HB, DLG4, MMACHC, GAP43, IDH2, EIF2AK3, DERA, KLHL11, GALC, ZNF341, GYPA, CLDN4, GOT2, CCL15, XPO1, CYLD,
CASP7, SARS2, AMBP, TRIM5, TMBIM4, XCR1, DYRK3, PAX5, DEFA3, DEFB104B, DEFB104A, FBL, SERPINB2, PDPN, EID2, HNRNPA1, DMXL1, EOMES, ST8SIA4, RHD, DLST, KCNQ2, NPTXR, DOCK2, MMP11,
SARS1, IFI44, CEBPD, MCL1, SCT, JMJD6, HLA-DRB5, GCAT, HSPB1, P2RY6, NOTCH2NLA, IL33R
